GO term: negative regulation of Toll signaling pathway
Species: Bos taurus
Database: Gene Ontology annotations
Description: Any process that stops, prevents, or reduces the frequency, rate or extent of the Tl signaling pathway.
Identifier: GO:0045751
Synonyms: down regulation of Toll signaling pathway; down-regulation of Toll signaling pathway; downregulation of Toll signaling pathway; negative regulation of Tl signaling pathway; negative regulation of Tl signalling pathway
Parent terms: is a regulation of Toll signaling pathway; is a negative regulation of signal transduction
Regulates: negatively regulates Toll signaling pathway
Aspect: biological process
Evidence codes: IEA electronic annotation

Genes annotated directly (1):
- SIGIRR (single Ig and TIR domain containing): involved in, IEA
